Curated Gene Ontology annotations of one organism
Evidence codes: ISS sequence or structural similarity; NAS non-traceable author statement; TAS traceable author statement

DNA binding (molecular function, GO:0003677)
- smarcb1 (SWI/SNF-related matrix-associated actin-dependent regulator of chromatin subfamily B member 1): enables, ISS

Gq/11-coupled serotonin receptor activity (molecular function, GO:0001587)
- htr2b (5-hydroxytryptamine receptor 2B): enables, NAS PMID:11744166

calcium ion binding (molecular function, GO:0005509)
- Q800V5 (Troponin C, slow skeletal and cardiac muscles): enables, ISS

neurotransmitter receptor activity (molecular function, GO:0030594)
- htr2b: enables, NAS PMID:11744166

Golgi-associated vesicle (cellular component, GO:0005798)
- app (Amyloid-beta A4 protein): located in, ISS

plasma membrane (cellular component, GO:0005886)
- htr2b: located in, ISS

recycling endosome (cellular component, GO:0055037)
- app: located in, ISS

embryonic morphogenesis (biological process, GO:0048598)
- htr2b: involved in, TAS PMID:11744166

Organism: Dichotomyctere fluviatilis
